Organism: Caenorhabditis elegans
Source: WormBase anatomy annotations

Genes expressed here (3):
- sem-2 (Transcription factor sem-2): WBPaper00038130
- lin-12 (lin-12/Notch intracellular domain): WBPaper00002277
- fozi-1 (Formin-homology and zinc finger domains protein 1): WBPaper00028855

Structure: M.vlpap
Post-embryonic cell of pedigree M.vlpap.
Identifier: WBbt:0007189
Parent terms: is a post-embryonic cell; is a VLL muscle; is a body wall muscle cell from M lineage
